Organism: Danio rerio
Source: Gene Ontology annotations
Aspect: biological process
Evidence codes: IBA biological aspect of ancestor; ISS sequence or structural similarity

Genes annotated directly (1):
- fuom: involved in, ISS; IBA

GO term: fucose metabolic process
The chemical reactions and pathways involving fucose, or 6-deoxygalactose, which has two enantiomers, D-fucose and L-fucose.
Identifier: GO:0006004
Synonyms: fucose metabolism
Parent terms: is a hexose metabolic process
